Organism: Homo sapiens
Source: Harmonizome dataset GeneRIF Biological Term Annotations
Set type: biological term
Association: gene-biological term associations from literature-supported statements describing functions of genes
Measurement: association by literature curation

Genes (53):
ABCC6 ADD1 AGTR1 BACE1 BCHE CLU COL1A1 COL3A1 CYP19A1 DEFA5 EFEMP2 ELN FASN FBLN5 FBN1 FN1 GLB1 HSPA1A HTRA1 ITGA5 ITGAV ITGB1 ITGB5 LOX LOXL1
LTBP2 MFAP2 MFAP5 MMP12 MMP2 MMP3 MMP9 MTHFR MYH7 MYOM1 NEU1 NPPB PLAU POLB RAB1A RAB5A SERPINE1 SPP1 STAR TAT TGFB1 TGM2 TNXB TOP2A TTN
TUBG1 VCAN VIM

Gene list: elastic
